cochlear nucleus development
Homo sapiens, miEAA, miRPathDB GO Biological process mature

microRNAs (1):
hsa-miR-18a-5p
